# negative regulation of cell migration (GO:0030336)

Organism: Danio rerio
Source: FishEnrichr library GO Biological Process GeneRIF Predicted zscore
Set type: genes predicted for the term from their co-expression with genes already linked to it

Genes (96):
ackr3b, ajuba, akt2, amotl2a, aqp1a.1, barx1, boc, cav1, cd2ap, cdh2, cdh5, cdon, cemip2, col18a1a, col4a6, crabp2a, creb3l2, dlc, dld, dlx3b, dlx5a, dusp6, efnb2b, egfl7, ehd1b,
epha4a, ephb4a, ephb4b, erbb2, etsrp, fbn3, fgfrl1a, flt4, foxc1a, foxc1b, frem1b, frem3, fzd2, fzd7a, gas6, gli2a, gli2b, gna12a, greb1, hapln1a, hes1, hey2, hmcn2, hoxd4a, igf2bp1,
inppl1a, jam3b, kdrl, klf6a, krt8, lama1, lamb1a, mcamb, mdka, meis1b, meis3, meox1, mmp14b, mmp15b, myh10, myo1cb, naca, net1, notch3, pard6gb, pax9, pdgfra, plod1a, rock2a, rpl22,
rpl36, sec31a, selenon, serpinh1b, slit3, smad1, smo, sox18, sox9a, sulf1, tfap2a, tmem88a, tp63, unc45b, vclb, wls, wnt5b, yap1, ybx1, zbtb16a, zeb1b
